# Athetoid Cerebral Palsy

Organism: Homo sapiens
Source: Harmonizome dataset DisGeNET Gene-Disease Associations
Set type: disease
Association: gene-disease associations curated from genetic association studies
Measurement: genetic association by data aggregation from genome-wide association and other genetic association studies

Genes (8):
ARX, POMC, PCDH12, ATAD3A, TRIP13, ADCY5, RBM10, NKX2-1

Link: https://www.disgenet.org/browser/0/1/0/C0270742
